nuclear matrix
Drosophila melanogaster, Gene Ontology annotations

A dynamic, proteinaceous framework within the nucleus of eukaryotic cells, composed of proteins and RNA, that provides structural support for chromatin organization, gene regulation, and nuclear processes.

Identifier: GO:0016363
Synonyms: nucleoskeleton
Parent terms: is a cellular anatomical structure; part of nuclear lumen
Aspect: cellular component
Evidence codes: EXP inferred from experiment; IDA direct assay; IEA electronic annotation

Genes annotated directly (9):
- Nup107 (Nucleoporin 107kD): located in, EXP PMID:27402967; EXP PMID:31784359; IEA
- Mt2 (Methyltransferase 2): colocalizes with, IDA PMID:18183295
- RpS3 (Ribosomal protein S3): located in, IDA PMID:7929231
- tsr (twinstar): located in, IEA
- px (plexus): located in, IDA PMID:10556047
- RpLP0 (Ribosomal protein LP0): located in, IDA PMID:8932386
- Mgtor (Megator): located in, IDA PMID:9152019; IEA
- Kaz (Katazuke): located in, IEA
- Saf-B (Scaffold attachment factor B): located in, IDA PMID:20422039
